Gene list: PMC9538974-JCB 202111137 TableS3.xlsx-AD16 EX527 Down Genes GO BP-Unnamed 100
Species: Homo sapiens
Database: Enrichr library Rummagene signatures
Study: PMC9538974
Set type: gene sets mined from supplementary tables of open-access papers
Resource: https://rummagene.com/

Labelled down (17):
- HPSE (heparanase)
- TCTN1 (tectonic family member 1)
- TCTA (T cell leukemia translocation altered)
- EFNA1 (ephrin A1)
- GPD1L (glycerol-3-phosphate dehydrogenase 1 like)
- P4HA3 (prolyl 4-hydroxylase subunit alpha 3)
- LIMCH1 (LIM and calponin homology domains 1)
- CORIN (corin, serine peptidase)
- RASSF2 (Ras association domain family member 2)
- ATP1A2 (ATPase Na+/K+ transporting subunit alpha 2)
- PNP (purine nucleoside phosphorylase)
- ITIH5 (inter-alpha-trypsin inhibitor heavy chain 5)
- PRXL2A (peroxiredoxin like 2A)
- C6 (complement C6)
- S1PR1 (sphingosine-1-phosphate receptor 1)
- LAMTOR5 (late endosomal/lysosomal adaptor, MAPK and MTOR activator 5)
- TM4SF1 (transmembrane 4 L six family member 1)
